# epidermal cell differentiation (GO:0009913)

Organism: Rattus norvegicus
Source: miEAA, GO Annotations indirect mature

microRNAs (3):
rno-miR-135a-5p rno-miR-146b-5p rno-miR-146a-5p
